# polysaccharide biosynthetic process

Organism: Xenopus tropicalis
Source: Gene Ontology annotations
Aspect: biological process
Evidence codes: IBA biological aspect of ancestor; ISS sequence or structural similarity

The chemical reactions and pathways resulting in the formation of a polysaccharide, a polymer of many (typically more than 10) monosaccharide residues linked glycosidically.

Genes annotated directly (4):
- has-rs: involved in, IBA
- has1 (hyaluronan synthase 1): acts upstream of or within, ISS | involved in, IBA
- has2 (hyaluronan synthase 2): involved in, IBA
- zbtb40 (zinc finger and BTB domain containing 40): involved in, IBA

Further genes annotated to more specific terms (10):
- gyg2 (glycogenin 2)
- ugp2 (UDP-glucose pyrophosphorylase 2)
- gbe1 (glucan (1,4-alpha-), branching enzyme 1)
- ppp1r3c (protein phosphatase 1, regulatory (inhibitor) subunit 3C gene 1)
- agl (amylo-alpha-1,6-glucosidase and 4-alpha-glucanotransferase)
- vax2 (ventral anterior homeobox 2)
- gyg1 (glycogenin 1)
- gys1 (glycogen synthase 1)
- epm2a (epilepsy, progressive myoclonus type 2A, Lafora disease (laforin))
- gys2 (glycogen synthase 2)

Identifier: GO:0000271
Synonyms: glycan biosynthesis; glycan biosynthetic process; polysaccharide anabolism; polysaccharide biosynthesis; polysaccharide formation; polysaccharide synthesis
Parent terms: is a polysaccharide metabolic process; is a macromolecule biosynthetic process; is a carbohydrate biosynthetic process
Child terms with annotated genes: glucan biosynthetic process (10)
